Organism: Homo sapiens
Source: Harmonizome dataset GeneSigDB Published Gene Signatures
Set type: PubMedID
Association: gene-PubMedID associations by PubMedID of publication reporting gene signature
Measurement: association by data aggregation

Genes (9):
ACOT4, CCL18, CCL2, CCN6, FGA, HS3ST2, LILRB2, RABEP1, SORT1

Gene list: 17012836-Table3
Study: PMID:17012836
Link: http://genesigdb.org/genesigdb/signaturedetail.jsp?signatureId=17012836-Table3
